# TFDP1 (transcription factor Dp-1)

Organism: Homo sapiens
Source: DoRothEA
Confidence scale: A (highest, curated) to E (lowest, predicted from motifs or co-expression)

Confidence B, positive mode of regulation (12):
- CAV1 (caveolin 1)
- CCNE1 (cyclin E1)
- CCNE2 (cyclin E2)
- CDK1 (cyclin dependent kinase 1)
- CKAP2L (cytoskeleton associated protein 2L)
- DHFR (dihydrofolate reductase)
- HNRNPUL1 (heterogeneous nuclear ribonucleoprotein U like 1)
- MYBL2 (MYB proto-oncogene like 2)
- PCNA (proliferating cell nuclear antigen)
- PTMA (prothymosin alpha)
- RRM1 (ribonucleotide reductase catalytic subunit M1)
- TYMS (thymidylate synthetase)
